Disease: Intestinal Volvulus
Species: Homo sapiens
Database: DisGeNET, all sources
UMLS: C0042961
Class: Disease or Syndrome

Score 0.1 to 0.3 (15):
ATRX, CHRM3, FOXF1, KMT2A, RAD21, TEK, SMC1A, PIGQ, SMC3, NIPBL, SETD5, PACS1, HDAC8, DIS3L2, ASXL1

Score below 0.1, mostly text-mined (27):
- HSPD1 (heat shock protein family D (Hsp60) member 1)
- ABCB1 (ATP binding cassette subfamily B member 1)
- SOD1 (superoxide dismutase 1)
- ABCG2 (ATP binding cassette subfamily G member 2 (JR blood group))
- ABCA4 (ATP binding cassette subfamily A member 4)
- CTSD (cathepsin D)
- DMRT1 (doublesex and mab-3 related transcription factor 1)
- ENO1 (enolase 1)
- GCLC (glutamate-cysteine ligase catalytic subunit)
- GCLM (glutamate-cysteine ligase modifier subunit)
- HK1 (hexokinase 1)
- SLC11A2 (solute carrier family 11 member 2)
- PLG (plasminogen)
- WNK3 (WNK lysine deficient protein kinase 3)
- RALA (RAS like proto-oncogene A)
- CCL11 (C-C motif chemokine ligand 11)
- SLA (Src like adaptor)
- TLR2 (toll like receptor 2)
- BACE1 (beta-secretase 1)
- CHMP2B (charged multivesicular body protein 2B)
- COQ2 (coenzyme Q2, polyprenyltransferase)
- HPGDS (hematopoietic prostaglandin D synthase)
- GPT2 (glutamic--pyruvic transaminase 2)
- SLCO6A1 (solute carrier organic anion transporter family member 6A1)
- GSTK1 (glutathione S-transferase kappa 1)
- RNASE13 (ribonuclease A family member 13 (inactive))
- LMOD2 (leiomodin 2)
